Structure: H0L
Species: Caenorhabditis elegans
Database: Alliance of Genome Resources curated wild-type expression
Description: Seam hypodermal cell
Identifier: WBbt:0004778
Parent terms: is a seam cell; is a embryonic cell

Genes expressed here (9):
- cdh-3 (Cadherin-3): (Nematoda Life Stage, in situ reporter) PMID:9012534
- ceh-16 (Homeobox protein engrailed-like ceh-16): (Nematoda Life Stage, in situ reporter) PMID:15659483
- egl-18 (Putative transcription factor egl-18): (Nematoda Life Stage, in situ reporter) PMID:23633508
- hbl-1 (C2H2-type domain-containing protein;Hunchback-like protein): (Nematoda Life Stage, in situ reporter) PMID:9917360; (Nematoda Life Stage, in situ reporter) PMID:12737800
- lin-22 (Helix-loop-helix protein lin-22): (L2 larva Ce, RNA in situ) PMID:29108019
- lon-3 (Cuticle collagen lon-3): (Nematoda Life Stage, in situ reporter) PMID:12019225
- nhr-168 (Nuclear Hormone Receptor family): (Nematoda Life Stage, in situ reporter) PMID:11997343
- peb-1 (FLYWCH-type zinc finger-containing protein peb-1): (Nematoda Life Stage, immunohistochemistry) PMID:15581870
- rnt-1 (Runt-related transcription factor rnt-1): (Nematoda Life Stage, in situ reporter) PMID:16236764
